# proline

Organism: Homo sapiens
Source: Harmonizome dataset GeneRIF Biological Term Annotations
Set type: biological term
Association: gene-biological term associations from literature-supported statements describing functions of genes
Measurement: association by literature curation

Genes (112):
- SLBP (stem-loop histone mRNA binding protein)
- RYR3 (ryanodine receptor 3)
- ATP7B (ATPase copper transporting beta)
- ADRB2 (adrenoceptor beta 2)
- HLA-DQB1 (major histocompatibility complex, class II, DQ beta 1)
- DUT (deoxyuridine triphosphatase)
- PRKN (parkin RBR E3 ubiquitin protein ligase)
- BGLAP (bone gamma-carboxyglutamate protein)
- AHRR (aryl hydrocarbon receptor repressor)
- RYR2 (ryanodine receptor 2)
- COMT (catechol-O-methyltransferase)
- LCK (LCK proto-oncogene, Src family tyrosine kinase)
- PPARG (peroxisome proliferator activated receptor gamma)
- PTGS2 (prostaglandin-endoperoxide synthase 2)
- NOG (noggin)
- CAV1 (caveolin 1)
- COL1A1 (collagen type I alpha 1 chain)
- PAX6 (paired box 6)
- HLA-B (major histocompatibility complex, class I, B)
- KRT12 (keratin 12)
- RACK1 (receptor for activated C kinase 1)
- UROS (uroporphyrinogen III synthase)
- TRPC1 (transient receptor potential cation channel subfamily C member 1)
- OXSR1 (oxidative stress responsive kinase 1)
- CLCN5 (Cl-/H+ antiporter 5)
- MTNR1B (melatonin receptor 1B)
- DRD2 (dopamine receptor D2)
- PARS2 (prolyl-tRNA synthetase 2, mitochondrial)
- VWF (von Willebrand factor)
- PRPH2 (peripherin 2)
- PGR (progesterone receptor)
- VHL (von Hippel-Lindau tumor suppressor)
- FKBP1A (FKBP prolyl isomerase 1A)
- GIP (gastric inhibitory polypeptide)
- HHEX (hematopoietically expressed homeobox)
- ASS1 (argininosuccinate synthase 1)
- PRR4 (proline rich 4)
- L3HYPDH (trans-L-3-hydroxyproline dehydratase)
- SMUG1 (single-strand-selective monofunctional uracil-DNA glycosylase 1)
- TP53 (tumor protein p53)
- MIR23B (microRNA 23b)
- CHEK2 (checkpoint kinase 2)
- ABCG2 (ATP binding cassette subfamily G member 2 (JR blood group))
- DMTN (dematin actin binding protein)
- APOE (apolipoprotein E)
- SLC12A1 (solute carrier family 12 member 1)
- FLNA (filamin A)
- EGLN3 (egl-9 family hypoxia inducible factor 3)
- AKT1 (AKT serine/threonine kinase 1)
- HIF1A (hypoxia inducible factor 1 subunit alpha)
- BTK (Bruton tyrosine kinase)
- LDLRAP1 (low density lipoprotein receptor adaptor protein 1)
- ANKH (ANKH inorganic pyrophosphate transport regulator)
- APOBEC3G (apolipoprotein B mRNA editing enzyme catalytic subunit 3G)
- POU1F1 (POU class 1 homeobox 1)
- ZNF214 (zinc finger protein 214)
- GPAA1 (glycosylphosphatidylinositol anchor attachment 1)
- HRAS (HRas proto-oncogene, GTPase)
- NDUFA9 (NADH:ubiquinone oxidoreductase subunit A9)
- CD28 (CD28 molecule)
- CTLA4 (cytotoxic T-lymphocyte associated protein 4)
- SCNN1B (sodium channel epithelial 1 subunit beta)
- COL1A2 (collagen type I alpha 2 chain)
- NUCB1 (nucleobindin 1)
- APP (amyloid beta precursor protein)
- MPZ (myelin protein zero)
- PPIB (peptidylprolyl isomerase B)
- SLC12A5 (solute carrier family 12 member 5)
- NFKB1 (nuclear factor kappa B subunit 1)
- B2M (beta-2-microglobulin)
- ADAM12 (ADAM metallopeptidase domain 12)
- SLC6A2 (solute carrier family 6 member 2)
- WNK1 (WNK lysine deficient protein kinase 1)
- PRODH (proline dehydrogenase 1)
- PTAFR (platelet activating factor receptor)
- ARID1B (AT-rich interaction domain 1B)
- SNCA (synuclein alpha)
- PIN1 (peptidylprolyl cis/trans isomerase, NIMA-interacting 1)
- IMPDH1 (inosine monophosphate dehydrogenase 1)
- F12 (coagulation factor XII)
- CXCL8 (C-X-C motif chemokine ligand 8)
- SLC6A15 (solute carrier family 6 member 15)
- VASH1 (vasohibin 1)
- CNR2 (cannabinoid receptor 2)
- PPIA (peptidylprolyl isomerase A)
- F11 (coagulation factor XI)
- SLK (STE20 like kinase)
- SLC26A4 (solute carrier family 26 member 4)
- NPY (neuropeptide Y)
- MYC (MYC proto-oncogene, bHLH transcription factor)
- GFAP (glial fibrillary acidic protein)
- KCNH2 (potassium voltage-gated channel subfamily H member 2)
- TTR (transthyretin)
- PPIE (peptidylprolyl isomerase E)
- CEP63 (centrosomal protein 63)
- HFE (homeostatic iron regulator)
- RUNX3 (RUNX family transcription factor 3)
- CDK6 (cyclin dependent kinase 6)
- PILRA (paired immunoglobin like type 2 receptor alpha)
- SLC6A17 (solute carrier family 6 member 17)
- SOD2 (superoxide dismutase 2)
- ADM (adrenomedullin)
- SRD5A2 (steroid 5 alpha-reductase 2)
- CDKN1A (cyclin dependent kinase inhibitor 1A)
- CSF2RA (colony stimulating factor 2 receptor subunit alpha)
- IAPP (islet amyloid polypeptide)
- GPR61 (G protein-coupled receptor 61)
- HTRA1 (HtrA serine peptidase 1)
- LRP6 (LDL receptor related protein 6)
- KRT16 (keratin 16)
- MSX2 (msh homeobox 2)
- CNTNAP2 (contactin associated protein 2)
